ESTROGEN RESISTANCE
Homo sapiens, Enrichr library DisGeNET

Set type: genes associated with a disease
Resource: https://www.disgenet.org

Genes (30):
AKT1, AR, BCAR1, BCL2, CCDC170, CCN1, CCND1, CDC42, EGFR, ERBB2, ERBB3, ESR1, FOXM1, INSR, NEDD9, NFKB1, PIK3CA, PIK3CB, PIK3CD, PIK3CG, PRL, RTN1, RTN4, S100A1, S100B,
SHOX, SLC39A6, SPECC1, TFF3, ZFYVE9
